PMC9301135-DataSheet1.xlsx-down Matrisome Genes TF pert-Unnamed 13
Homo sapiens, Enrichr library Rummagene signatures

Study: PMC9301135
Set type: gene sets mined from supplementary tables of open-access papers
Resource: https://rummagene.com/

Labelled down (31):
PRL, POSTN, PRSS3P2, FRZB, GPC3, EGLN2, SERPINI1, PRSS1, SERPINF1, C1QTNF3, COL15A1, CCL5, FGF7, IL6, CRLF3, COL2A1, PRSS3, MGP, ANXA7, GREM1, IL1B, SMOC2, CCN4, BMP15, TNFAIP6,
PRSS2, LGALS4, WNT5A, CTSC, GDF5, FN1
